Pathway: Glutamine glutamate conversion
Species: Mus musculus
Database: PANTHER Pathway, Enrichment Map gene sets
Identifier: P02745
Note: members projected from human orthologs

Genes (3):
- Glul (glutamate-ammonia ligase)
- Lgsn (lengsin, lens protein with glutamine synthetase domain)
- Glud1 (glutamate dehydrogenase 1)
